Organism: Homo sapiens
Source: ChEA3 tissue library, breast
Content: genes co-expressed with the factor in samples of this tissue

Co-expressed genes (300):
YWHAQP5, ATCAY, SVOP, RP11-432M8.2, RND2, TAS1R1, FGD5P1, DNAH7, SNX18P2, CTB-14A14.2, GOLGA6L4, ZNF74, AGO3, GOLGA6L9, OR52W1, DHH, TAS2R39, TFDP2, DPY19L1P1, TBC1D3JP, OR7E87P, OACYLP, MED15P8, MTCO2P17, C1orf146,
QTRT2, OR7E89P, ARL2BPP2, CRX, IGLJCOR18, AC011233.2, RAF1P1, AC016991.1, MTND4LP2, RP11-432M8.3, RPL13P6, KRTAP1-3, RP11-593F5.1, MTND2P11, RP11-795A2.2, UQCRFS1P3, MTND3P17, CTC-344H19.6, RP11-481A20.8, RP11-335E8.1, OR52B4, RP11-1137G4.5, RPL7AP72, SSX9P, MED15P4,
YWHAEP7, ZNF114P1, SPDYE2B, RP11-376N17.4, RPS2P39, RP5-1118D24.2, GNG5P3, OR7E160P, RP11-323A7.1, OR14J1, RARRES2P3, ZSWIM5P1, NAMPTP2, MTCO3P17, SSX7, RP11-677M14.6, H2AB1, MTND1P36, CNN2P12, TMEM207, RP11-274M17.2, DCANP1, RP4-592A1.2, RP4-592A1.4, ZBED1P1,
SOX5P1, ANKRD20A18P, UBE2Q2P6, RP11-88E18.1, MTND4LP17, SOCS5P4, OR4F6, TRGV6, RPL7AP12, MT3, KB-1572G7.5, HAPLN4, GOLGA6L3P, CTC-571O20.1, ELSPBP1, OR1S1, OR7E161P, LSM3P5, VDAC2P4, MTCO1P54, RPL23AP96, RP11-432M8.16, RBPJP5, CTB-186H2.2, AC011431.1,
TBC1D3P1, RP4-778K6.1, KRTAP19-8, DBET, TRAV24, AP000648.6, CNGA4, HLA-U, BCOR, AC017079.4, FAM166AP3, RP11-241I20.4, RP13-93L13.1, MILR1, DNM1P46, WASF5P, RP11-424E7.6, MOGAT1, RP4-682E18.1, PRR35, BCAS2P3, TRAV25, OR52Q1P, IL36G, METTL24,
RP1-300I2.2, MTATP6P17, OR5AC1, NCF1, PLA2G12AP2, RP11-72K17.1, ARID3B, MTND1P29, BEND7P1, TET1P1, TRIM52, ZNF385C, ARHGAP42P3, RP11-44D5.1, TYW5, DGKD, ALG1L11P, ZNF285, PLA2G2C, SLC18A3, RP3-509I19.6, CORO2A, CDH9, RP11-341D18.5, CTB-60B18.10,
VN1R48P, RP11-288E14.2, MTND2P26, VDAC1P9, SLC29A4P2, OR7E117P, SFTPA2, CTD-2302E22.1, FAM216A, OR2T33, BICDL1, OR2B4P, RP11-760D2.4, HSD3B2, RP11-467I20.4, WEE2, RP11-7F18.1, TM4SF19, ZNF568, RP11-252A24.2, DUOX2, GABPB2, RPEP6, ABHD18, SLC36A2,
AC243790.1, DUX4L33, RAD51D, RP11-822E23.3, FLT3LG, ADGRG2, CHAT, PSG3, ZNF891, MTO1, MORN3, DUX4L31, FAM24A, FOXD4L4, C2orf92, NXPE1, KRT76, RPL23AP20, DCUN1D2, ZNF793, DRAXIN, VSIG1, H2AC3P, ZRSR2, TIFAB,
MYH13, LRMDA, CTD-3088G3.8, HNRNPA1P5, ZNF383, PCDHGB6, ZNF850, MS4A10, RP11-390M11.1, CTD-2245F17.3, SLC25A5P3, OR4E2, LIPT1, RP11-56M3.1, RP11-1137G4.4, SCAI, ZNF546, RP11-754I20.3, RP11-97I14.1, U66059.29, CASP16P, PRR23D2, C17orf75, TMEM210, PRR23D1,
AC002486.3, ZNF490, HINFP, ANKRD62, OR13I1P, LRRC57, SLC35E3, C10orf105, FAM227A, RP11-232D9.2, FTOP1, RP11-382D8.5, RP11-72M10.5, ATP5MGL, RPS3AP17, ZNF430, RPS19P1, C5AR2, AC009237.10, RP11-510M2.4, RP11-58E21.1, KRTAP10-8, RP11-466C23.5, RP11-483E23.2, CCDC163,
TSPAN10, ZNF665, SCLY, CA5A, PDCD5P2, RPL31P56, DAPK2, IDO2, ZNF726, ZNF879, SNX29P2, ZNF250, SEC14L6, LRIG2, RP11-169L17.3, ZNF234, FAM153B, CTD-2666L21.3, RP4-607J2.1, BNIP3P28, DRICH1, ZNF506, ZNF90P1, AIPL1, AL662852.1,
AL929561.1, BX248413.1, CR388407.1, CR547123.1, CR933783.1, SAG, CFAP221, C16orf82, BTF3P8, ZNF611, ZNF554, AICDA, RPS2P55, RP11-680G24.4, ZNF765, RPS6KA5, CHRNA4, HEMK1, CTB-50E14.5, BRD9P2, ZFP14, SLC25A16, SLC7A14, HAP1, TM2D1

Transcription factor: ZNF7 (zinc finger protein 7)
